Organism: Homo sapiens
Source: Harmonizome dataset HMDB Metabolites of Enzymes
Set type: metabolite
Association: protein-metabolite associations by manual literature curation
Measurement: association by literature curation

Genes (34):
- APOA1 (apolipoprotein A1)
- APOA4 (apolipoprotein A4)
- APOA5 (apolipoprotein A5)
- APOB (apolipoprotein B)
- APOC3 (apolipoprotein C3)
- APOE (apolipoprotein E)
- CD36 (CD36 molecule (CD36 blood group))
- CEL (carboxyl ester lipase)
- CES1 (carboxylesterase 1)
- CETP (cholesteryl ester transfer protein)
- CPT1A (carnitine palmitoyltransferase 1A)
- CPT1B (carnitine palmitoyltransferase 1B)
- CPT2 (carnitine palmitoyltransferase 2)
- DGAT1 (diacylglycerol O-acyltransferase 1)
- DGAT2 (diacylglycerol O-acyltransferase 2)
- LIPA (lipase A, lysosomal acid type)
- LIPC (lipase C, hepatic type)
- LIPE (lipase E, hormone sensitive type)
- LIPF (lipase F, gastric type)
- LIPG (lipase G, endothelial type)
- LPL (lipoprotein lipase)
- MGLL (monoglyceride lipase)
- MOGAT1 (monoacylglycerol O-acyltransferase 1)
- MOGAT2 (monoacylglycerol O-acyltransferase 2)
- MOGAT3 (monoacylglycerol O-acyltransferase 3)
- MTTP (microsomal triglyceride transfer protein)
- P4HB (prolyl 4-hydroxylase subunit beta)
- PLB1 (phospholipase B1)
- PNLIP (pancreatic lipase)
- PNLIPRP1 (pancreatic lipase related protein 1)
- PNLIPRP2 (pancreatic lipase related protein 2 (gene/pseudogene))
- PNPLA3 (patatin like domain 3, 1-acylglycerol-3-phosphate O-acyltransferase)
- PNPLA4 (patatin like domain 4, phospholipase and triacylglycerol lipase)
- SLC27A1 (solute carrier family 27 member 1)

Gene list: TG(18:0/20:4(8Z,11Z,14Z,17Z)/18:1(9Z))
Link: http://www.hmdb.ca/metabolites/HMDB45350
